Organism: Xenopus tropicalis
Source: Gene Ontology annotations
Aspect: biological process
Evidence codes: IBA biological aspect of ancestor

Genes annotated directly (1):
- cd22 (CD22 molecule): involved in, IBA

GO term: negative regulation of B cell receptor signaling pathway
Any process that stops, prevents, or reduces the frequency, rate or extent of signaling pathways initiated by the cross-linking of an antigen receptor on a B cell.
Identifier: GO:0050859
Synonyms: down regulation of B cell receptor signaling pathway; down-regulation of B cell receptor signaling pathway; downregulation of B cell receptor signaling pathway; negative regulation of B cell receptor signalling pathway; negative regulation of B lymphocyte receptor signaling pathway; negative regulation of B lymphocyte receptor signalling pathway
Parent terms: is a regulation of B cell receptor signaling pathway; is a negative regulation of antigen receptor-mediated signaling pathway
Regulates: negatively regulates B cell receptor signaling pathway
